Relations of Homo sapiens RUFY1 in MSigDB transcription factor motif sets, through Pathway Commons

RUFY1 has its expression controlled by ELF1; MYOD1; REPIN1; SPI1; TCF12; TFAP4; YY1.